Organism: Homo sapiens
Source: Harmonizome dataset LINCS KinomeScan Kinase Inhibitor Targets
Set type: small molecule
Association: kinase-small molecule associations by percent inhibition of kinase by small molecule
Measurement: chemical bioactivity

Genes (21):
- MKNK2 (MAPK interacting serine/threonine kinase 2)
- BTK (Bruton tyrosine kinase)
- CLK1 (CDC like kinase 1)
- DYRK2 (dual specificity tyrosine phosphorylation regulated kinase 2)
- IRAK3 (interleukin 1 receptor associated kinase 3)
- CSNK2A2 (casein kinase 2 alpha 2)
- CLK2 (CDC like kinase 2)
- DYRK1B (dual specificity tyrosine phosphorylation regulated kinase 1B)
- PI4KB (phosphatidylinositol 4-kinase beta)
- BLK (BLK proto-oncogene, Src family tyrosine kinase)
- CLK4 (CDC like kinase 4)
- CDKL5 (cyclin dependent kinase like 5)
- CDK7 (cyclin dependent kinase 7)
- CSNK2A1 (casein kinase 2 alpha 1)
- BMX (BMX non-receptor tyrosine kinase)
- PIK3C2G (phosphatidylinositol-4-phosphate 3-kinase catalytic subunit type 2 gamma)
- TEC (tec protein tyrosine kinase)
- FLT3 (fms related receptor tyrosine kinase 3)
- MAP3K20 (mitogen-activated protein kinase kinase kinase 20)
- TXK (TXK tyrosine kinase)
- MAP4K2 (mitogen-activated protein kinase kinase kinase kinase 2)

Set: QL-X-138
